Organism: Homo sapiens
Source: Enrichr library Rare Diseases AutoRIF ARCHS4 Predictions
Set type: genes associated with a disease
Resource: https://amp.pharm.mssm.edu/geneshot/

Genes (200):
LMTK1, MPP1, KCNQ1, CTSS, PICALM, NOD2, ADCY7, GLUL, CLEC12A, AQP9, VILL, ATP2A3, IRAK3, BTK, MGAM, FUT4, CYBB, GPA33, LYN, PARVG, PLEK, CSF2RB, PTK2B, RNF149, TREML2,
TPO, NFE2, SLC12A6, PHGR1, CDH17, PREX1, MAP3K5, GUCY2C, RAP1GAP, LCP1, SLC36A1, NAMPT, CASP5, SMAP2, VSIR, ACTR2, KCNE3, RP11-488L18.4, STXBP2, CLEC7A, GAB2, RPS6KA1, CR1, GPR160, NADK,
C19orf38, GLT1D1, P2RX1, RASSF2, FPR2, CTD-2182N23.1, P2RY13, SIRPB2, BACH1, PRSS8, FGL2, SERPINB1, TMEM164, ARRB1, UNC13D, EVI2B, PRKCD, AIFM3, FERMT3, HSD11B2, DOCK11, FMNL1, MLC1, ADGRE2, RESF1,
TLR2, OR7E7P, KLF13, HSD17B11, DGKZ, CAT, IQGAP2, THEMIS2, DMXL2, NCKAP1L, HSD17B4, MAN2A2, VASP, INPP5J, SLC45A4, ARHGAP27, CLCA1, MEGF9, TSC22D4, TREML4, TG, ARHGAP26, NHERF4, TSPAN8, STAT5A,
MACROH2A1, ITGAM, PPP2R5A, HCK, SORL1, IL17RA, NRROS, TRANK1, TBXAS1, OGFRL1, PLXNC1, WIPF1, DCP2, ITPK1, ELF4, LGALS4, IL6R, ITGAX, ARRB2, PLBD1, KCNAB2, SMCHD1, APOBR, LIPN, TMEM71,
SP1, RBM47, EFHD2, NBEAL2, LGALS9, FCGR2C, NCOA4, KCNK5, PTPRC, ARAP1, ITM2B, STAT5B, TLR6, SYK, C11orf21, PRR15L, CD300LB, AP5B1, AOAH, SSH2, ACSS1, TREM1, NLRC4, FCGBP, TLR8,
KRT20, PTPRE, USP15, DOCK2, AC013264.1, PLEKHB1, NCF2, PTBP3, ETS2, CFP, NCF4, TLR1, BTNL8, PLS1, LRRK2, CBFA2T3, PTAFR, MCL1, CDX1, MBOAT1, DOK3, MNDA, SIRPB1, COL9A3, GCA,
FOXE1, MYO1F, MXD1, TEP1, LPCAT2, PROK2, IYD, CLDN7, PTPN6, TMEM154, CPPED1, TNFRSF10C, TSHR, LILRA1, RAB11FIP4, ARHGAP30, MPEG1, PRKCB, PLCB2, VNN2, LMO2, DOCK8, LYL1, PIK3CG, GRK2

Gene list: Cholesterol pneumonia
